Phenotype: increased duration of mitotic prometaphase
Species: Schizosaccharomyces pombe
Database: PomBase single-locus phenotype annotations
Description: A cellular process phenotype in which the duration of progression through prometaphase of mitosis is longer than normal.
Identifier: FYPO:0005684
Synonyms: increased duration of mitotic prometaphase during vegetative growth; increased duration of mitotic prometaphase progression; increased duration of prometaphase during mitotic cell cycle; prolonged mitotic prometaphase
Parent terms: is a increased duration of mitotic cell cycle phase; is a abnormal cellular process during vegetative growth

Genes whose perturbation gives this phenotype (4):
- cut1 (separase): cut1+ (wild_type, Overexpression, microscopy) PMID:24583014
- atb2 (tubulin alpha 2): atb2-983 (amino_acid_mutation, Not assayed or wild type, cell growth assay) PMID:16394105
- klp9 (kinesin-6 family microtubule motor protein Klp9): klp9delta (deletion, microscopy) PMID:28178520
- bub3 (mitotic spindle checkpoint WD repeat protein Bub3): bub3delta (deletion, microscopy) PMID:19680287
